Set: TG(20:4(5Z,8Z,11Z,14Z)/20:4(5Z,8Z,11Z,14Z)/22:5(4Z,7Z,10Z,13Z,16Z))
Species: Homo sapiens
Database: Harmonizome dataset HMDB Metabolites of Enzymes
Link: http://www.hmdb.ca/metabolites/HMDB54224
Set type: metabolite
Association: protein-metabolite associations by manual literature curation
Measurement: association by literature curation

Genes (34):
APOA1 APOA4 APOA5 APOB APOC3 APOE CD36 CEL CES1 CETP CPT1A CPT1B CPT2 DGAT1 DGAT2 LIPA LIPC LIPE LIPF LIPG LPL MGLL MOGAT1 MOGAT2 MOGAT3
MTTP P4HB PLB1 PNLIP PNLIPRP1 PNLIPRP2 PNPLA3 PNPLA4 SLC27A1
